Structure: anterior VUM precursor
Species: Drosophila melanogaster
Database: Alliance of Genome Resources curated wild-type expression
Description: The most anterior of the three VUM precursors, located posteriorly to the MP3 precursor.
Identifier: FBbt:00001431
Synonyms: midline precursor 4; MP4 cell
Parent terms: is a VUM precursor

Genes expressed here (5):
- ac (achaete): (embryonic stage 10, immunohistochemistry) PMID:21558367; (embryonic stage 11, immunohistochemistry) PMID:21558367
- l(1)sc (lethal of scute): (embryonic stage 11, immunohistochemistry) PMID:21558367; (embryonic stage 10, immunohistochemistry) PMID:21558367
- numb (numb): (embryonic stage 11, immunohistochemistry) PMID:18701546
- sc (scute): (embryonic stage 11, immunohistochemistry) PMID:21558367; (embryonic stage 10, immunohistochemistry) PMID:21558367
- spdo (sanpodo): (embryonic stage 11, immunohistochemistry) PMID:18701546
